Organism: Escherichia coli K-12
Source: Gene Ontology annotations
Aspect: cellular component
Evidence codes: IPI physical interaction

Genes annotated directly (1):
- gdhA: part of, IPI PMID:23879525

GO term: glutamate dehydrogenase complex
A homomeric protein complex that possesses glutamate dehydrogenase activity. This complex is evolutionarily conserved except that the number of homoprotomers per complex varies.
Identifier: GO:1990148
Parent terms: is a oxidoreductase complex
